abstinence
Homo sapiens, Harmonizome dataset GeneRIF Biological Term Annotations

Set type: biological term
Association: gene-biological term associations from literature-supported statements describing functions of genes
Measurement: association by literature curation

Genes (14):
- FAAH (fatty acid amide hydrolase)
- COMT (catechol-O-methyltransferase)
- DRD2 (dopamine receptor D2)
- CHRNA5 (cholinergic receptor nicotinic alpha 5 subunit)
- BDNF (brain derived neurotrophic factor)
- LEP (leptin)
- CNR1 (cannabinoid receptor 1)
- CHRNB2 (cholinergic receptor nicotinic beta 2 subunit)
- HSD11B1 (hydroxysteroid 11-beta dehydrogenase 1)
- OPRM1 (opioid receptor mu 1)
- HCRT (hypocretin neuropeptide precursor)
- DRD4 (dopamine receptor D4)
- DRD3 (dopamine receptor D3)
- SLC6A3 (solute carrier family 6 member 3)
